Helicobacter pylori UM084: curated Gene Ontology annotations
Source: UniProt-GOA
Evidence codes: ISS sequence or structural similarity

plasma membrane (cellular component, GO:0005886)
- mscS (Small-conductance mechanosensitive channel): located in, ISS
